Gene set: EFO-21
Species: Homo sapiens
Database: Harmonizome dataset Sanger Dependency Map Cancer Cell Line Proteomics
Description: cell line derived from Ovarian Carcinoma Metastasis (Cell Model Passports, SIDM01052)
Link: https://cellmodelpassports.sanger.ac.uk/passports/SIDM01052
Set type: cell line
Association: gene-cell line associations by differential expression of genes across cell lines
Measurement: protein expression by mass spectrometry

Higher abundance (97):
AASTH16 ABCC1 ABCD1 ACAD8 ADAM10 AGTRAP AIFM1 ANXA4 ARHGEF16 ARSB ASRGL1 ATP13A3 B3GAT3 B4GAT1 BCAP31 BTN2A1 C3 C6orf120 CD40 CD99L2 CDH6 CDK12 CDK5RAP3 CHMP7 CHST14
CLDN1 CLPTM1L CLSTN1 COL18A1 CP DDRGK1 DEF6 EI24 ETFDH FADS2 FMR1 FNDC3B FYTTD1 GLS GLS2 GOLIM4 HYOU1 IBA57 ITGAV ITGB3 JMY LDLR LMTK2 LNPEP LOC442389
LSG1 MAN1A2 MCCC2 MED24 MGAT5 MMGT1 MTERF4 MTIF2 NCDN NLRX1 NNMT NSDHL NUP153 OPA1 PCYOX1L PCYT1A PLXND1 PML POGLUT1 PTTG1IP PURA QPRT RAB11B SCAMP2 SCAMP3
SELENOS SIRT5 SLC12A9 SLC9A6 SOD2 SPECC1 SRPRB SSR1 STX12 SYNE1 TFRC TMEM109 TMEM179B TMLHE TPD52L1 TTN UBE4A VAMP7 WRNIP1 ZBTB40 ZNF185 ZNF671

Lower abundance (99):
ACOX3 AGA AP3M2 ARHGEF6 ARSA ATP6V1D B3GALT6 BAZ1B BCL11B BPIFB2 BRD1 BZW1 CAMSAP2 CCNT1 COLEC12 CRLF1 CYCS DAZAP1 DDR1 DNLZ ERVK-5 FKBP4 FOSL2 FUBP1 GALK1
GAPDH GAPVD1 GNL3 GRAMD1C HDHD2 HMGB2 ILKAP ITIH3 KPNA3 LAD1 LARP1B LIG4 MDH2 MEAF6 MKRN2 MLF2 MOCS3 MPV17 MRGPRG-AS1 NBEAL1 NDRG3 NEXN NLGN1 NOA1 NOP2
NSRP1 OTUD6B PDE12 PIP4P1 POLDIP3 PPP1R12C PRR12 PSMG3 PWP2 QNG1 RAB3B RABEPK RAPGEF2 REEP4 RP2 RPP38 RPS6KA3 RWDD4 SAAL1 SEC23B SF3B5 SIRT6 SMAP1 SMG5 SMS
SPATA16 SPINT2 SSX8P STAG1 STK10 TADA3 TBC1D2 TCN1 TLK2 TPI1 TSR1 TTC27 TUBB4A UBE2N UBE2O URM1 VPS37A VPS51 YBX2 YY1 ZBTB7A ZBTB7B ZFTRAF1 ZNF800
